# glycerophosphoinositol glycerophosphodiesterase activity

Organism: Homo sapiens
Source: Gene Ontology annotations
Aspect: molecular function
Evidence codes: IEA electronic annotation; ISS sequence or structural similarity; TAS traceable author statement

Catalysis of the reaction: 1-(sn-glycero-3-phospho)-1D-myo-inositol + H2O = sn-glycerol 3-phosphate + myo-inositol + H+.

Genes annotated directly (1):
- GDE1 (glycerophosphodiester phosphodiesterase 1): enables, TAS; IEA; ISS

Identifier: GO:0047395
Parent terms: is a phosphoric diester hydrolase activity
